Organism: Homo sapiens
Source: DSigDB
Evidence: approved drug, ChEMBL activity

Targets (4):
- PKM (pyruvate kinase M1/2): Potency 14125.4 nM
- GAA (alpha glucosidase): Potency 35481.3 nM
- RAB9A (RAB9A, member RAS oncogene family): Potency 501.2 nM
- NPC1 (NPC intracellular cholesterol transporter 1): Potency 316.2 nM

Compound: amlexanox
